Organism: Homo sapiens
Source: Enrichr library CCLE Proteomics 2020
Set type: proteins with high abundance in a cell line or tissue by mass spectrometry
Resource: https://portals.broadinstitute.org/ccle

Genes (648):
AADAT, ABAT, ABCA10, ABCB6, ABCF3, ABHD11, ABHD14A, ABHD4, ABHD5, ABTB1, ACAA1, ACADSB, ACOX1, ACP3, ACSL1, ACSM3, ADAM15, ADAMTS1, ADGRG6, AGTRAP, AIDA, AIF1L, AK4, AKAP1, AKAP5,
AKT1S1, ALDH6A1, ALDH9A1, ALG13, ALG14, ALKBH6, ALKBH7, AMACR, ANK3, ANKZF1, ANTKMT, APEH, APRT, AR, ARFGEF3, ARG2, ARLN, ARVCF, ASAH1, ASH1L, ATP1B1, ATP5F1E, ATP5PO, ATP6AP2, ATP6V1E1,
ATP6V1F, ATPAF1, ATPSCKMT, AZGP1, B4GALT3, BAIAP2, BAIAP2L1, BCHE, BCKDK, BDP1, BIRC7, BLVRB, BNIP3, BORCS5, BPHL, BTD, C1orf116, C1orf21, C5orf15, C8orf82, CAB39L, CACFD1, CACNA1A, CALM2, CAMKK1,
CAMKK2, CAMSAP3, CANT1, CBR4, CBX7, CCDC126, CCDC149, CCDC186, CCDC32, CCDC47, CCDC51, CCDC85C, CCDC86, CD276, CDC42BPG, CDC42SE1, CDH1, CDIP1, CDKN3, CERS4, CGNL1, CGREF1, CHCHD4, CHCHD5, CHDH,
CHMP4C, CIRBP, CISD3, CKB, CKMT1A, CKMT2, CLGN, CLN5, CLPB, CLPP, CLPX, CMC1, CMC2, CNDP2, CNOT12, COA4, COBLL1, COIL, COL9A2, COLEC10, COPRS, COPS7A, COX17, COX5A, COXFA4,
COXFA4L2, CPEB4, CPLANE1, CPNE3, CPT2, CRADD, CSDE1, CTBS, CTSH, CYB561, CYB5A, CYB5D2, DAG1, DAP3, DBNDD1, DBT, DCTPP1, DCXR, DHFR2, DHRS13, DHRS4, DHRS4L1, DHRS7, DLD, DLG3,
DMAC2L, DNAJA3, DNAJB12, DNLZ, DPP7, DTNB, DTWD2, DUSP3, DYNLL2, EARS2, ECH1, ECHS1, ECI1, EEPD1, EFNA1, EFNA5, EGFL7, EID2, EIF1AY, ELOVL5, ENDOD1, EPN3, ERGIC1, ESRP2, ETFA,
ETFB, ETFDH, ETV1, EVI5, FAAH, FADS2, FAM110A, FAM174A, FAM177A1, FAM185A, FAM199X, FAM219B, FAM241B, FASN, FBXL15, FBXL17, FDX1, FDXR, FECH, FH, FKBP4, FOLH1, FOXA1, FXR2, GAGE2A,
GAGE3, GAGE7, GATC, GATD3, GCC1, GCC2, GCSH, GDF15, GDPGP1, GEMIN8, GFM1, GGCT, GGT6, GIMAP4, GKAP1, GLRX2, GNL3, GOLGA1, GOLM1, GOLM2, GOLPH3L, GORASP1, GOSR1, GPR158, GPRASP2,
GPT2, GRB10, GRHL2, GRHPR, GRSF1, GSE1, GSR, GSTA5, GTF2E1, GTF2E2, GULP1, H2AB2, HADH, HAX1, HDDC3, HEBP2, HERPUD1, HES1, HINT3, HIVEP1, HMG20B, HOGA1, HOMER1, HOMER2, HOOK1,
HOOK2, HOXB13, HSD11B2, HSD17B8, IDH1, IDH2, IFT57, IGF2R, IMMP1L, IMPACT, IQSEC1, IQSEC2, IRF6, IRX2, ISCA1, ISOC2, IVD, JPT2, KDM6A, KIAA0513, KIAA1958, KIF1A, KNOP1, LACTB2, LAD1,
LAMP2, LAMTOR1, LAMTOR3, LARP4, LARP4B, LDHD, LENG9, LEO1, LIMCH1, LIPT2, LNX2, LRATD2, LRBA, LRG1, LRIG1, LRR1, LRRC53, LRRN1, LRSAM1, LYPLAL1, LYRM1, LYRM7, MAGEA3, MAGEA6, MALSU1,
MANEA, MAOA, MAP3K9, MAP7, MAP9, MARCHF7, MARVELD2, MB, MBLAC1, MBLAC2, MBOAT2, MBTPS2, MCAT, MCPH1, MDM4, MEA1, METTL26, METTL8, MFAP3, MIA3, MIDN, MISO1, MLLT1, MMAB, MMP15,
MPHOSPH9, MPI, MRM3, MRPL1, MRPL11, MRPL13, MRPL14, MRPL15, MRPL17, MRPL23, MRPL24, MRPL27, MRPL30, MRPL32, MRPL38, MRPL39, MRPL4, MRPL41, MRPL42, MRPL43, MRPL45, MRPL49, MRPL51, MRPL52, MRPL57,
MRPL58, MRPL9, MRPS16, MRPS18A, MRPS18B, MRPS23, MRPS25, MRPS28, MRPS7, MT1X, MTARC1, MTERF4, MTFR1, MTG1, MTX3, MYO6, MYT1, NAAA, NAALADL2, NAPEPLD, NBEA, NCAM2, NDRG2, NDRG3, NDUFAB1,
NDUFAF5, NDUFAF8, NDUFB10, NDUFS5, NDUFV1, NECAP1, NECTIN4, NEIL2, NEK2, NEK4, NENF, NETO2, NFIX, NHSL3, NIPSNAP3A, NIPSNAP3B, NKX3-1, NMRAL1, NOTCH1, NTNG1, NTPCR, NUDT16, NUDT19, NUDT8, NUDT9,
NVL, OCIAD1, ODAD2, ODC1, OS9, OTUD7B, OVOL2, OXSM, PABPC1, PAK4, PARD6A, PCDH9, PCDHB5, PCK2, PCSK6, PDF, PDHX, PDXDC1, PEG3, PET100, PEX19, PEX2, PEX7, PHF12, PHF8,
PHLDB3, PIGW, PIK3CD, PIK3R2, PIP4K2C, PITPNA, PKP3, PLA2G12A, PLEKHA6, PLEKHH3, PLPP1, PLPP6, PMS2, PMVK, PNKD, PNPO, PODXL2, POLDIP2, POLI, POP7, PPA2, PPFIA2, PPFIBP2, PPM1K, PPP1R10,
PPP1R3D, PPP2R2A, PPP2R2B, PRADC1, PRDX6, PRELID1, PRELID3B, PRIMPOL, PRKD1, PRRC1, PRRC2B, PRUNE2, PSMA2, PSMD10, PSRC1, PTRH1, PURA, PWP1, PYCR1, PYCR2, PYCR3, RAB3A, RAB3C, RABL3, RAD23B,
RANBP2, RASEF, RASSF3, RBBP8NL, RBM15B, RBP7, RC3H2, RCC1L, RDH11, RDH13, REPS2, REX1BD, RMND5B, RNF10, RNF187, RNF216, RNF6, ROGDI, RPAP2, RPL22L1, RPP25L, RPRD1A, RTN1, RTN3, RUNDC1,
SACK1F, SAPCD2, SARAF, SCO2, SCP2, SDF4, SDHAF3, SDR39U1, SDSL, SEL1L3, SELENBP1, SENP2, SENP8, SERF1A, SETD7, SFI1, SFXN2, SGSM3, SHMT2, SHROOM2, SHTN1, SIAE, SIAH2, SIL1, SIRT2,
SIRT5, SLC25A10, SLC25A16, SLC25A25, SLC29A2, SLC2A4RG, SLC4A2, SLC4A4, SLX4, SLX4IP, SMIM12, SMIM20, SMPDL3A, SMPDL3B, SOBP, SORD, SOX12, SP7, SPANXA1, SPON2, SPPL2A, SPRYD4, SPTY2D1, SREBF1, SRXN1,
SSNA1, STAP2, STEAP1, STEAP2, STIM1, STUB1, STX17, SUMF1, SUOX, SYNGR2, TACC2, TANC1, TBX3, TCF25, TEX11, THAP4, THTPA, TIMM10, TIMM13, TIMM17A, TIMM17B, TIMM23, TIMM8B, TIMMDC1, TJP1,
TLE3, TLE5, TM7SF2, TMEM131, TMEM141, TMEM184C, TMEM242, TMPRSS2, TNFRSF19, TNFSF15, TNK2, TOB1, TOLLIP, TOM1L1, TOM1L2, TRAF4, TRAPPC2L, TRIM36, TRUB1, TRUB2, TSPY10, TTC12, TUBA4A, TUFT1, TXLNB,
TXNDC15, TXNRD2, TYSND1, UBE2E2, UBE2E3, UBL4A, UBL5, UBXN6, UGT2B17, UQCC6, USP31, USP54, UVSSA, VCY, VMAC, VPS37C, VTA1, VWA1, WASF3, WNK3, WNT16, WWC1, XDH, XPNPEP3, YOD1,
YTHDF2, ZBBX, ZBTB43, ZC3H12A, ZIC2, ZNF264, ZNF35, ZNF383, ZNF385B, ZNF397, ZNF430, ZNF433, ZNF480, ZNF552, ZNF611, ZNF692, ZNF709, ZNF770, ZNF808, ZNF93, ZNRF1, ZRANB2, ZXDC

Gene list: LNCAPCLONEFGC PROSTATE TenPx30
